Organism: Canis lupus familiaris
Source: Gene Ontology annotations
Aspect: molecular function
Evidence codes: IEA electronic annotation

Genes annotated directly (1):
- ALKBH1 (alkB homolog 1, histone H2A dioxygenase): enables, IEA

GO term: 2-oxoglutarate-dependent tRNA 5-methylcytidine formyltransferase activity
Catalysis of the reaction: 5-methylcytidine(34) in mitochondrial tRNA(Met) + 2 2-oxoglutarate + 2 O2 = 5-formylcytidine(34) in mitochondrial tRNA(Met) + 2 succinate + 2 CO2 + H2O.
Identifier: GO:0160290
Parent terms: is a 2-oxoglutarate-dependent dioxygenase activity; is a catalytic activity, acting on a tRNA
